Relations of Homo sapiens PLS1 in curated interaction databases, through Pathway Commons

PLS1 interacts with ACAD10 (BioGRID) [PMID 26344197]; ACE2 (BioGRID) [PMID 36057605]; ACTB (BioGRID) [PMID 34079125]; ACTC1 (BioGRID) [PMID 30890647]; AHCY (IntAct) [PMID 28877994]; AKAP7 (BioGRID) [PMID 33961781]; ANKRD39 (BioGRID) [PMID 33961781]; ANLN (BioGRID) [PMID 31586073]; APEX1 (BioGRID) [PMID 33961781]; ARF6 (IntAct) [PMID 17353931]; ARHGAP24 (BioGRID) [PMID 36168627]; ATG16L1 (BioGRID) [PMID 37689310]; BORCS7 (BioGRID) [PMID 33961781]; CAPZA1 (BioGRID) [PMID 33961781]; CARTPT (BioGRID) [PMID 33961781]; CBL (BioGRID) [PMID 36470425]; CCR1 (BioGRID) [PMID 33961781]; CDK10 (BioGRID) [PMID 26186194]; CDK13 (IntAct/BioGRID) [PMID 26186194, 28514442]; CFTR (IntAct) [PMID 36012204]; CHMP4C (BioGRID) [PMID 31586073]; CIT (BioGRID) [PMID 31586073]; CLIC5 (BioGRID) [PMID 33961781]; CNPPD1 (IntAct/BioGRID) [PMID 28514442, 33961781]; CRACR2A (IntAct/BioGRID) [PMID 28514442].
PLS1 interacts with CRHBP (IntAct/BioGRID) [PMID 26186194, 28514442, 33961781]; CTTN (IntAct) [PMID 28877994]; CUL4A (BioGRID) [PMID 32235678]; CXCL14 (BioGRID) [PMID 33961781]; DCAF15 (BioGRID) [PMID 31452512]; DDRGK1 (IntAct/BioGRID) [PMID 26186194, 28514442, 33961781]; DHRS3 (BioGRID) [PMID 33961781]; DNAJB6 (BioGRID) [PMID 33961781]; DTD1 (BioGRID) [PMID 33961781]; DVL2 (BioGRID) [PMID 34299191]; E2F1 (IntAct) [PMID 34591642]; ECT2 (BioGRID) [PMID 31586073]; ESR2 (BioGRID) [PMID 29509190]; EZR (IntAct/BioGRID) [PMID 26344197, 29568061]; FAM136A (IntAct/BioGRID) [PMID 28514442, 33961781]; FAM24B (BioGRID) [PMID 33961781]; FCGR2A (IntAct/BioGRID) [PMID 26186194, 28514442, 33961781]; FGFR1 (IntAct/BioGRID) [PMID 35384245]; FKBP14 (BioGRID) [PMID 26344197]; FKBP4 (BioGRID) [PMID 26344197]; FKBPL (IntAct/BioGRID) [PMID 28514442, 33961781]; FSD1 (IntAct/BioGRID) [PMID 28514442, 33961781]; FYTTD1 (IntAct/BioGRID) [PMID 26186194, 28514442, 33961781]; GALK2 (IntAct/BioGRID) [PMID 28514442, 33961781]; GP1BB (BioGRID) [PMID 33961781].
PLS1 interacts with GSKIP (BioGRID) [PMID 33961781]; GSTM3 (IntAct/BioGRID) [PMID 26186194, 28514442, 33961781]; GSX1 (BioGRID) [PMID 33961781]; GUCY2F (BioGRID) [PMID 33961781]; HEXIM1 (BioGRID) [PMID 29845934]; HMGN1 (BioGRID) [PMID 35831314]; HSCB (IntAct/BioGRID) [PMID 28380382]; INO80C (BioGRID) [PMID 33961781]; ISG15 (BioGRID) [PMID 16009940]; ISYNA1 (BioGRID) [PMID 26344197]; JAZF1 (IntAct) [PMID 35016035]; JUN (IntAct) [PMID 25609649]; KIF14 (BioGRID) [PMID 31586073]; KRT31 (BioGRID) [PMID 33961781]; KRT81 (BioGRID) [PMID 33961781]; LCP1 (IntAct/BioGRID) [PMID 28514442, 33961781]; LINC02908 (IntAct/BioGRID) [PMID 28514442, 33961781]; LIPG (IntAct/BioGRID) [PMID 28514442, 33961781]; LMO1 (BioGRID) [PMID 33961781]; LMOD3 (BioGRID) [PMID 33961781]; LRRK2 (IntAct) [PMID 31046837]; MARCKS (BioGRID) [PMID 34079125]; METTL6 (IntAct/BioGRID) [PMID 26186194, 28514442, 33961781]; MRPL46 (BioGRID) [PMID 33961781]; MSN (BioGRID) [PMID 26344197].
PLS1 interacts with MT2A (BioGRID) [PMID 33961781]; MTMR14 (IntAct/BioGRID) [PMID 28514442]; MTPN (BioGRID) [PMID 33961781]; MYH9 (IntAct/BioGRID) [PMID 26496610]; NAPA (IntAct) [PMID 28877994]; NAPG (IntAct) [PMID 28877994]; NDC80 (BioGRID) [PMID 26344197]; NFKBIA (IntAct/BioGRID) [PMID 28514442, 33961781]; NKD2 (IntAct/BioGRID) [PMID 26186194, 28514442, 33961781]; NUDCD2 (BioGRID) [PMID 32665550]; NUPR1 (BioGRID) [PMID 32780723]; OR10H3 (IntAct/BioGRID) [PMID 28514442, 33961781]; OTUD3 (BioGRID) [PMID 33961781]; PARP1 (BioGRID) [PMID 35831314]; PARVA (BioGRID) [PMID 35831314]; PDCD2 (BioGRID) [PMID 33961781]; PDIA6 (IntAct/BioGRID) [PMID 26186194, 28514442, 33961781]; PHGDH (IntAct) [PMID 28877994]; PLEKHA4 (BioGRID) [PMID 31091453]; PLEKHA7 (IntAct) [PMID 28877994]; PLS3 (IntAct/BioGRID) [PMID 28514442, 33961781]; PRDX3 (BioGRID) [PMID 33961781]; PRPS1 (IntAct/BioGRID) [PMID 26186194, 28514442, 33961781]; PTP4A1 (BioGRID) [PMID 28675297]; QTRT1 (IntAct/BioGRID) [PMID 26186194, 28514442, 33961781].
PLS1 interacts with RCAN3 (IntAct/BioGRID) [PMID 28514442, 33961781]; RDX (BioGRID) [PMID 26344197]; RECQL4 (BioGRID) [PMID 29229926]; RNF123 (BioGRID) [PMID 29676528]; RPN1 (IntAct) [PMID 28877994]; RPRD1B (IntAct) [PMID 28877994]; RPSA (IntAct) [PMID 28877994]; RRBP1 (IntAct) [PMID 28877994]; RSL1D1 (IntAct/BioGRID) [PMID 30021884]; RSPRY1 (IntAct) [PMID 28877994]; RUFY1 (BioGRID) [PMID 36282215]; RWDD2B (IntAct/BioGRID) [PMID 26186194, 28514442, 33961781]; SAFB (IntAct) [PMID 28877994]; SCLT1 (IntAct/BioGRID) [PMID 26638075]; SDC4 (IntAct) [PMID 28877994]; SEC13 (IntAct) [PMID 28877994]; SEC23A (IntAct) [PMID 28877994]; SEC23B (IntAct) [PMID 28877994]; SEC24C (IntAct) [PMID 28877994]; SEH1L (IntAct) [PMID 28877994]; SEMA7A (IntAct) [PMID 28877994]; SEPHS1 (IntAct) [PMID 28877994]; SEPTIN2 (IntAct) [PMID 28877994]; SEPTIN7 (IntAct) [PMID 28877994]; SERBP1 (BioGRID) [PMID 33961781].
PLS1 interacts with SERPINB5 (IntAct/BioGRID) [PMID 26186194, 28514442, 33961781]; SERPINH1 (IntAct) [PMID 28877994]; SET (IntAct) [PMID 28877994]; SETD1A (IntAct) [PMID 28877994]; SF1 (IntAct) [PMID 28877994]; SFPQ (IntAct) [PMID 28877994]; SGF29 (IntAct) [PMID 28877994]; SGTA (IntAct) [PMID 28877994]; SH3GL1 (IntAct) [PMID 28877994]; SH3KBP1 (IntAct) [PMID 28877994]; SHKBP1 (IntAct) [PMID 28877994]; SIPA1L3 (IntAct) [PMID 28877994]; SLAIN1 (BioGRID) [PMID 33961781]; SLBP (IntAct) [PMID 28877994]; SLC25A32 (IntAct/BioGRID) [PMID 26186194, 28514442, 33961781]; SMN1 (IntAct) [PMID 28877994]; SMN2 (IntAct) [PMID 28877994]; SMTN (IntAct) [PMID 28877994]; SNRNP27 (IntAct/BioGRID) [PMID 28514442, 33961781]; SNRNP70 (IntAct) [PMID 28877994]; SNW1 (IntAct) [PMID 28877994]; SNX9 (IntAct) [PMID 28877994]; SOCS3 (BioGRID) [PMID 33961781]; SORBS1 (IntAct) [PMID 28877994]; SORBS2 (IntAct) [PMID 28877994].
PLS1 interacts with SOX2 (BioGRID) [PMID 34732716]; SPG21 (BioGRID) [PMID 33961781]; SPINT1 (IntAct) [PMID 28877994]; SPRY2 (IntAct/BioGRID) [PMID 26186194, 28514442]; SPTAN1 (IntAct/BioGRID) [PMID 22863883, 28877994]; SPTBN1 (IntAct) [PMID 28877994]; SQSTM1 (IntAct) [PMID 28877994]; SRC (IntAct) [PMID 28877994]; SRRM2 (IntAct) [PMID 28877994]; SRRT (IntAct) [PMID 28877994]; SSR1 (IntAct) [PMID 28877994]; STAT3 (IntAct) [PMID 34591642]; STC2 (BioGRID) [PMID 33961781]; STOML2 (IntAct) [PMID 28877994]; STON2 (IntAct) [PMID 28877994]; TBCA (BioGRID) [PMID 33961781]; TIMM50 (BioGRID) [PMID 33961781]; TNIP1 (BioGRID) [PMID 36898370]; TPK1 (BioGRID) [PMID 33961781]; TRIM25 (BioGRID) [PMID 29117863]; TRIM67 (BioGRID) [PMID 36215168]; UBE2A (BioGRID) [PMID 28031328]; UBE2Q2 (BioGRID) [PMID 33961781]; USP47 (IntAct/BioGRID) [PMID 28514442, 33961781]; ZMYM6 (BioGRID) [PMID 33961781].
PLS1 interacts with ZNF321P (BioGRID) [PMID 33961781].